# Lung v1-L1-Basophil/Mast

Organism: Homo sapiens
Source: Enrichr library Azimuth 2023
Set type: marker genes of a cell type
Resource: https://azimuth.hubmapconsortium.org/

Genes (9):
- CD44 (CD44 molecule (IN blood group))
- CPA3 (carboxypeptidase A3)
- GATA2 (GATA binding protein 2)
- GRAP2 (GRB2 related adaptor protein 2)
- HDC (histidine decarboxylase)
- HPGDS (hematopoietic prostaglandin D synthase)
- MS4A2 (membrane spanning 4-domains A2)
- TPSAB1 (tryptase alpha/beta 1)
- VWA5A (von Willebrand factor A domain containing 5A)
